Organism: Bos taurus
Source: Gene Ontology annotations
Aspect: biological process
Evidence codes: IEA electronic annotation

Genes annotated directly (1):
- PLEK (pleckstrin): involved in, IEA

GO term: regulation of cell diameter
Any process that modulates the diameter of a cell, the length of a line segment that crosses through the center of a circular section through a cell.
Identifier: GO:0060305
Parent terms: is a regulation of cell size
